Organism: Homo sapiens
Source: Harmonizome
curated annotations of genes with biological processes

LOC102724560, SBDS, SDSL, SHMT1 (L-serine catabolic process; The chemical reactions and pathways resulting in the breakdown of L-serine, the L-enantiomer of serine, i.e. (2S)-2-amino-3-hydroxypropanoic acid. (Gene Ontology, GO_0006565))
EVI2B, INPP5D (regulation of neutrophil differentiation; Any process that modulates the frequency, rate or extent of neutrophil differentiation. (Gene Ontology, GO_0045658))
BMP7, CD44, IL1B (monocyte aggregation; The adhesion of one monocyte to one or more other monocytes via adhesion molecules. (Gene Ontology, GO_0070487))
GPC3, OSR1, SIX1, WNT11 (mesonephric tubule morphogenesis; The process in which the anatomical structures of a mesonephric tubule are generated and organized. A mesonephric tubule is an epithelial tube that is part of the mesonephros. (Gene Ontology, GO_0072171))
DLL1, NRP1, RBPJ (blood vessel endothelial cell fate specification; The process involved in the specification of identity of a blood vessel endothelial cell. Once specification has taken place, a cell will be committed to differentiate down a specific pathway if left in its normal environment. A blood vessel endothelial cell is an endothelial cell of the vascular tree, which includes blood vessels and lymphatic vessels. (Gene Ontology, GO_0097101))
RAB20, RAB38, RAB39A, RAB7A, SLAMF8, SLC4A7 (phagosome acidification; Any process that reduces the pH of the phagosome, measured by the concentration of the hydrogen ion. (Gene Ontology, GO_0090383))
LIAS (lipoate biosynthetic process; The chemical reactions and pathways resulting in the formation of lipoate, 1,2-dithiolane-3-pentanoate, the anion derived from lipoic acid. (Gene Ontology, GO_0009107))
TRABD2A, TRABD2B (positive regulation of protein oxidation)
CARD8, NLRP1, NLRP3, NLRP6, PYCARD (canonical inflammasome complex assembly)
PNKD, SLC30A1, SYT12 (negative regulation of neurotransmitter transport; Any process that stops, prevents, or reduces the frequency, rate or extent of the directed movement of a neurotransmitter into, out of or within a cell, or between cells, by means of some agent such as a transporter or pore. (Gene Ontology, GO_0051589))
SLC26A6 (oxalic acid secretion; The controlled release of oxalic acid, ethanedioic acid, by a cell or a tissue. (Gene Ontology, GO_0046724))
GLRA1, GLRB, SLC6A5 (synaptic transmission, glycinergic; The process of communication from a neuron to another neuron across a synapse using the neurotransmitter glycine. (Gene Ontology, GO_0060012))
AXL, GAS6, PRDM1, ZBTB1, ZNF683 (regulation of natural killer cell differentiation; Any process that modulates the frequency, rate or extent of natural killer cell differentiation. (Gene Ontology, GO_0032823))
HERC5, ISG15, UBA7, UBE2E1, UBE2E2, UBE2L6 (ISG15-protein conjugation; The covalent addition to a protein of ISG15, a ubiquitin-like protein. (Gene Ontology, GO_0032020))
ACE, CTSH, ECE1, IDE, MMP12, XPNPEP1 (bradykinin catabolic process; The chemical reactions and pathways resulting in the breakdown of the peptide bradykinin. (Gene Ontology, GO_0010815))
UBIAD1 (menaquinone biosynthetic process; The chemical reactions and pathways resulting in the formation of any of the menaquinones. Structurally, menaquinones consist of a methylated naphthoquinone ring structure and side chains composed of a variable number of unsaturated isoprenoid residues. Menaquinones that have vitamin K activity and are known as vitamin K2. (Gene Ontology, GO_0009234))
CSAD (L-cysteine catabolic process to taurine)
MESP1 (sinus venosus development)
PDPN (regulation of myofibroblast contraction)
GJA1 (regulation of mesodermal cell differentiation)
POU3F3 (macula densa development; The process whose specific outcome is the progression of the macula densa over time, from its formation to the mature structure. The macula densa is an area of specialized cells in the distal tubule that makes contact with the vascular pole of the glomerulus. (Gene Ontology, GO_0072024))
ABCB1, RBP4, STRA6 (terpenoid transport; The directed movement of terpenoids into, out of or within a cell, or between cells, by means of some agent such as a transporter or pore. Terpenoids are a class of compounds characterized by an isoprenoid chemical structure and include derivatives with various functional groups. (Gene Ontology, GO_0046865))
PPM1A, PPM1B (protein myristoylation; The covalent attachment of a myristoyl group to a protein. (Gene Ontology, GO_0018377))
AK2, AK5 (purine ribonucleoside diphosphate biosynthetic process; The chemical reactions and pathways resulting in the formation of purine ribonucleoside diphosphate, a compound consisting of a purine base linked to a ribose sugar esterified with diphosphate on the sugar. (Gene Ontology, GO_0009180))
MEIKIN (female meiosis chromosome segregation)
DAB2 (leading edge cell differentiation; The process in which relatively unspecialized cells acquire specialized structural and/or functional features of leading edge cells, cells at the front of a migrating epithelial sheet. (Gene Ontology, GO_0035026))
AHI1, HNF1B (pronephric nephron tubule development; The process whose specific outcome is the progression of a pronephric nephron tubule over time, from its formation to the mature structure. The pronephric nephron tubule is an epithelial tube that is part of the pronephric nephron and connects the filtration unit (glomerulus or glomus) of the pronephros to the pronephric duct. (Gene Ontology, GO_0039020))
EREG, NRG1 (ERBB2-ERBB4 signaling pathway)
CLCF1, FOXP3, HLA-B, LILRB4, NR5A2 (regulation of T cell anergy; Any process that modulates the frequency, rate, or extent of T cell anergy. (Gene Ontology, GO_0002667))
VDAC2 (organofluorine metabolic process)

Collection: GO Biological Process Annotations 2025
